Organism: Xenopus laevis
Source: Gene Ontology annotations
Aspect: biological process
Evidence codes: ISS sequence or structural similarity

Genes annotated directly (1):
- crhr1.2.S (corticotropin releasing hormone receptor 1, gene 2 S homeolog): acts upstream of or within, ISS

GO term: regulation of corticosterone secretion
Any process that modulates the frequency, rate or extent of corticosterone secretion.
Identifier: GO:2000852
Parent terms: is a regulation of glucocorticoid secretion
Regulates: regulates corticosterone secretion
